GO term: purine nucleotide import into lysosome
Species: Gallus gallus
Database: Gene Ontology annotations
Description: The directed import of purine nucleotide from the cytosol, across the lysosomal membrane, into the lysosome.
Identifier: GO:0141013
Parent terms: is a lysosomal transport; is a vacuolar transmembrane transport; is a purine-containing compound transmembrane transport
Aspect: biological process
Evidence codes: IEA electronic annotation

Genes annotated directly (1):
- SLC17A9 (solute carrier family 17 member 9): involved in, IEA
